# Spinocerebellar Ataxia Type 2

Organism: Homo sapiens
Source: DisGeNET, curated associations
Class: Disease or Syndrome

Associated genes (34):
- ATXN2 (ataxin 2): score 0.90; CTD, GENOMICS_ENGLAND, ORPHANET; 3 papers
- ATXN1 (ataxin 1): score 0.40; CTD; 4 papers
- GRM1 (glutamate metabotropic receptor 1): score 0.32; CTD; 0 papers
- CACNA1A (calcium voltage-gated channel subunit alpha1 A): score 0.31; CTD; 2 papers
- ATXN7 (ataxin 7): score 0.31; CTD; 1 papers
- FOXC1 (forkhead box C1): score 0.30; CTD; 1 papers
- GFI1 (growth factor independent 1 transcriptional repressor): score 0.30; CTD; 1 papers
- GRID2 (glutamate ionotropic receptor delta type subunit 2): score 0.30; CTD; 0 papers
- MME (membrane metalloendopeptidase): score 0.30; CTD; 0 papers
- PPP2R2B (protein phosphatase 2 regulatory subunit Bbeta): score 0.30; CTD; 1 papers
- PRKCG (protein kinase C gamma): score 0.30; CTD; 1 papers
- SPTBN2 (spectrin beta, non-erythrocytic 2): score 0.30; CTD; 0 papers
- TRPC3 (transient receptor potential cation channel subfamily C member 3): score 0.30; CTD; 0 papers
- CACNA1G (calcium voltage-gated channel subunit alpha1 G): score 0.30; CTD; 0 papers
- RUBCN (rubicon autophagy regulator): score 0.30; CTD; 0 papers
- STUB1 (STIP1 homology and U-box containing protein 1): score 0.30; CTD; 0 papers
- NOP56 (NOP56 ribonucleoprotein): score 0.30; CTD; 0 papers
- AFG3L2 (AFG3 like matrix AAA peptidase subunit 2): score 0.30; CTD; 1 papers
- CIC (capicua transcriptional repressor): score 0.30; CTD; 1 papers
- TDP2 (tyrosyl-DNA phosphodiesterase 2): score 0.30; CTD; 0 papers
- WWOX (WW domain containing oxidoreductase): score 0.30; CTD; 0 papers
- ANO10 (anoctamin 10): score 0.30; CTD; 0 papers
- CWF19L1 (CWF19 like cell cycle control factor 1): score 0.30; CTD; 0 papers
- SNX14 (sorting nexin 14): score 0.30; CTD; 0 papers
- SCYL1 (SCY1 like pseudokinase 1): score 0.30; CTD; 0 papers
- ELOVL5 (ELOVL fatty acid elongase 5): score 0.30; CTD; 0 papers
- UBA5 (ubiquitin like modifier activating enzyme 5): score 0.30; CTD; 0 papers
- RBM17 (RNA binding motif protein 17): score 0.30; CTD; 1 papers
- TTBK2 (tau tubulin kinase 2): score 0.30; CTD; 1 papers
- VWA3B (von Willebrand factor A domain containing 3B): score 0.30; CTD; 0 papers
- SYT14 (synaptotagmin 14): score 0.30; CTD; 0 papers
- ATXN1L (ataxin 1 like): score 0.30; CTD; 1 papers
- TGM6 (transglutaminase 6): score 0.30; CTD; 0 papers
- CCDC88C (coiled-coil and HOOK domain protein 88C): score 0.30; CTD; 0 papers

UMLS: C0752121
